Cell type: Cancer stem cell, Undefined, Glioma
Species: Mus musculus
Database: CellMarker 2.0
Papers: Strategies for isolating and enriching cancer stem cells: well begun is half done. Stem cells and development 2013 (PMID 23540661)
Tissue: Undefined
Condition: Glioma

Marker genes (4):
- A2B5: review (PMID 23540661)
- Egfr (epidermal growth factor receptor): review (PMID 23540661)
- Fut4 (fucosyltransferase 4): reported as CD15, SSEA-1; review (PMID 23540661)
- Prom1 (prominin 1): reported as CD133; review (PMID 23540661)
